fetal growth retardation; intrauterine growth retardation
Homo sapiens, Harmonizome dataset GAD Gene-Disease Associations

disease cluster belonging to disease group unknown (Genetic Association Database)

Set type: disease
Association: gene-disease associations curated from genetic association studies
Measurement: genetic association by data aggregation from genome-wide association and other genetic association studies

Genes (8):
ACE, APOB, PON1, MTHFR, CYP2E1, F5, APOE, NQO1
